Compound: PEGILODECAKIN
Species: Homo sapiens
Database: DGIdb

Targets (4):
- IL10RB (interleukin 10 receptor subunit beta): agonist; ChEMBL
- CD274 (CD274 molecule): JAX-CKB
- IL10RA (interleukin 10 receptor subunit alpha): agonist; ChEMBL
- IL10 (interleukin 10): TTD
